Organism: Homo sapiens
Source: Enrichr library Rare Diseases GeneRIF ARCHS4 Predictions
Set type: genes associated with a disease
Resource: https://www.ncbi.nlm.nih.gov/gene/about-generif

Genes (200):
MYO1C, FOSL2, OGFR, ICAM1, NUCB1, CD44, CHMP4B, ABCC1, MSC, ENG, GNB2, RRBP1, ACTN1, SNX9, CD151, FRMD6, CTSB, PALM2AKAP2, LOXL2, NBL1, HDLBP, NIBAN2, TRIM25, LAMP1, ITGB1,
RNH1, CAVIN1, MYOF, CHPF2, TGFBR2, BCL3, ABCD1, CD81, MAN2B1, FSTL1, ISY1-RAB43, PPARD, NDST1, PLEKHO2, SDF4, LRP1, TIMP2, TBC1D2, RAB35, CLCF1, MXRA8, COL6A2, TMBIM1, SQSTM1, EFEMP2,
FLII, ACTN4, APH1A, TICAM1, LGALS1, RELB, EHD2, GAA, ELF4, PLEKHM2, NT5E, PLXNB2, ECE1, MMP14, MRC2, CTSD, TNFRSF1A, RER1, MAPKAPK2, BCL9L, TPM4, CD248, MYO9B, IL13RA1, PVR,
TPD52L2, GAS6, ITGB5, SEC61A1, CENPB, AKT1, LRP10, VASP, GNAI2, MGAT1, OSMR, MYO1E, SQOR, IER3, LAMC1, METRNL, ECM1, EHD4, MOGS, SRC, NINJ1, GRINA, PLOD3, PDCD1LG2, SLC16A3,
VEGFC, WDR1, VASN, PNPLA6, C1R, SPHK1, HEXB, TMEM127, CEBPB, ZYX, INF2, RAB5C, FLNA, ZC3H12A, SLC4A2, GBA1, EMILIN1, NAGLU, TLN1, EXT1, ANPEP, CAPZB, PARVA, PXN, FBN1,
ANXA5, CD68, SZRD1, TSPAN4, NECTIN2, ANXA11, FN1, FURIN, PXDC1, SEPTIN9, TAP1, PLAUR, NFKB2, P4HB, HELZ2, AKT1S1, TFE3, CTSA, RCN3, COL5A1, TBC1D2B, UNC93B1, IGFBP6, COL6A1, SHC1,
SNX33, CTSZ, SLC12A4, LMNA, PML, LAMB2, RHOC, MVP, LTBP2, FAM20C, IGFBP4, TMED9, EHD1, CAPN2, HEG1, BAX, FCGRT, PTPN1, PIEZO1, CKAP4, PLOD1, SPSB1, CAPNS1, DRAM1, TRAM2,
TNFRSF12A, SURF4, SLC15A3, MYH9, S100A11, TNS3, GRN, LASP1, GNG12, ADAM9, SYDE1, TRIP10, ZDHHC5, SLC39A7, SBNO2, TNIP1, SLC39A13, UBE2Z, RRAS, TGFBI, ADM, PPP1R18, MGAT4B, PLCB3, GNS

Gene set: Oral submucous fibrosis
